PFOCR Pathways 2023
Organism: Homo sapiens
Source: Enrichr
Each entry lists genes read from a pathway figure of a published paper.

PMC7933775 F1: LATS2, LATS1, WWC1, MST1, NF2, GLI2, AREG, CCN1
PMC7905103 F5: LBP, BPI, CD14, NFKB1, TLR4
PMC8035038 F8: MMP2, CDH2, CDH1, CDK4, BAX, MMP9
PMC7086007 F3: TGFB1, IL22, CARD9, IL22B, TXNIP, NLRP3, NLRC4, NLRC5
PMC7462918 F3: TGFB1, SGK3, RS1, SGK1, JAK2
PMC8001024 F1: SCT, PLK1, ESCO2, ESCO1, CDK1, WAPL, SMC3
PMC7936150 F6: FECH, ALAD, ABCB7, UROD, ABCB6, UROS, CPOX, SLC25A5
PMC7031145 F6: SMAD3, SMAD2, SMAD4, MAK, TGFBR1, TGFBR2
PMC7313221 F4: MYD88, MAK, TRAF2, CYP2E1, TLR4
PMC7377944 F2: ZCCHC7, XRN1, TERT, TGS1, PABPN1, PARN, TENT4B, DCP2
PMC7156451 F9: STAT1, UGP2, PYGL, RARB, GYS1, PGM1
PMC8040310 F8: IL1B, NLRP3, TFEB, IL18, MTOR
PMC7913053 F1: TGFB1, DKC1, TERT, POT1A, NOX4, BCL2, TPP1, POT1
PMC7401422 F3: PCNA, POLE, POLE2, PRL, COBL, GLS, PML
PMC6474359 F2: TRAF5, SYK, AK1, ARID5A, TRAF6, MAK, TRAF2, IL17RC
PMC4592441 F4: ACLY, GLS2, LDHA, MYC, SLC1A5, GLS
PMC3929669 F4: TRAF6, PPARG, TNF, TRAF2, GRB2, RAF1
PMC6944604 F5: COPA, RAB15, ACTN4, SLC22A3, IGFBP7
PMC6598962 F6: XBP1, TRA, BRAF, ATF6, ATF4
PMC2652039 F8: CCL12, TRAF5, TRAF1, CCL2, TRAF3, TRAF2, MMP9, VCAM1
PMC7176765 F1: USP28, SETD7, SMYD2, PRMT1, GIP
PMC3965205 F1: MYD88, TOLLIP, TRAF6, IRAK1, IFNG, CD14, TLR4
PMC7536388 F7: SMAD3, SMAD2, SMAD5, SMAD4, SMAD1, GC, BMP7
PMC6276109 F1: RELA, SRC, CYLD, STAT3, PTEN, EGFR
PMC7313051 F2: CTNNB1, IFNG, PTEN, B2M, JAK1, JAK2
PMC6972667 F4: APC, VWF, MAK, MMP9, ICAM1
PMC7905525 F2: SMAD3, SMAD2, MAK, AQP5, EGFR
PMC7547764 F1: SRC, HGF, GAB1, MET, GRB2, EGFR
PMC7064563 F6: MPG, GALE, MPI, NDP, FRK
PMC5330810 F1: GMPR, GMPS, ADO, ADA, APRT
PMC6424136 F2: IRS2, PIP, MAK, PLP2, GC
PMC6329798 F1: CASP8, CASP9, CASP10, BCL2, BAX
PMC7022273 F3: ATG3, CYLD, RIPK3, TRADD, FADD, TRAF2, MLKL, RIPK1
PMC7335630 F2: ACE2, ACE, TMPRSS2, TNF, CD47
PMC6168472 F7: PDPK1, KMT2D, LIF, OSM, LIFR, KLF4
PMC7825156 F6: HSD3B7, CYP27A1, FABP3, GCA, LOX, CYP7B1, CYP7A1
PMC7103699 F1: TLR2, AIM2, TIRAP, CGAS, ICAM1
PMC7986977 F5: TPH2, TPH1, DDC, KYNU, HAAO, KMO, IDO1, IDO2
PMC6396335 F1: SOCS1, STAT1, IFNGR1, IFNGR2, PIAS1, JAK1, JAK2
PMC6803036 F2: BCR, PC, PCX, PREB, GC, C3
